PCI-30
Homo sapiens, Harmonizome dataset COSMIC Cell Line Gene CNV Profiles

cell line derived from -666 (Catalogue of Somatic Mutations In Cancer)

Set type: cell line
Association: gene-cell line associations by copy number variation of gene across cell lines
Measurement: copy number variation by microarray

High copy number (238):
AFF3, TMEM127, CIAO1, DUSP2, ADRA2B, PROM2, ASTL, STARD7, TMEM131, VWA3B, TEKT4, LOC442028, ANKRD36, MAL, C2orf15, ANKRD39, FAM178B, FER1L5, ACTR1B, MIR3127, LIPT1, MITD1, ZNF2, COA5, CRACDL,
LYG2, LYG1, LMAN2L, TSGA10, TXNDC9, ANKRD23, LOC100506123, FAHD2B, SEMA4C, NCAPH, NEURL3, KANSL3, CNGA3, MGAT4A, MRPS5, CNNM3, ITPRIPL1, COX5B, ARID5A, ZNF514, CNNM4, EIF5B, ANKRD36B, MRPL30, REV1,
ZAP70, SNRNP200, UNC50, INPP4A, SEPTIN7P9, FAM95A, HSD17B7P2, ZNF37A, TRIM43, ANKRD20A8P, FAHD2A, ZNF33A, GPAT2, ZNF25, KCNIP3, LOC100129055, FAHD2CP, ANKRD36C, TRIM43B, FZD8, CREM, ANKRD30A, GJD4, ZNF248, GRB2,
MTRNR2L7, ZNF33BP1, CUL2, MIR3678, MIF4GD, CYGB, ITGB4, ARMC7, PRPSAP1, ST6GALNAC1, AANAT, EXOC7, ST6GALNAC2, SRP68, SUMO2, MIR4738, ZACN, FOXJ1, QRICH2, NT5C, GALR2, CASKIN2, RNF157, SLC25A19, RNF157-AS1,
SPHK1, UBE2O, TSEN54, H3-3B, CCNY, SNORD1A, SNORD1B, RHBDF2, SNORD1C, SNHG16, JMJD6, NUP85, GALK1, MRPS7, GGA3, LOC100287042, MXRA7, UBALD2, JPT1, PRCD, LINC00838, USP14, TRIM47, RECQL5, ACOX1,
ERLN, SMIM5, SAP30BP, LLGL2, UNK, UNC13D, COLEC12, MYO15B, ROCK1P1, THOC1, CDK3, MRPL38, WBP2, EVPL, LOC441155, TRIM65, FBF1, CETN1, LOC100131257, YES1, LXN, GFM1, CLUL1, ENOSF1, MLF1,
TYMS, SHOX2, ADCYAP1, RSRC1, C1GALT1, FOLR3, FOLR2, FOLR1, LAMTOR1, ANAPC15, MIOS, RPA3, MIR3165, RNF121, COL28A1, LOC100129216, GLCCI1, LOC100133315, IL18BP, LRTOMT, NUMA1, ICA1, NXPH1, ECT2, SPATA16,
NLGN1, SEPTIN14, HPVC1, VSTM2A, VOPP1, SEC61G, LANCL2, EGFR-AS1, EGFR, MIR548K, FADD, MYEOV, PPFIA1, CTTN, FGF3, ANO1, FGF4, CCND1, FGF19, LTO1, LOC646813, LOC441601, TRIM49B, FOLH1, TRIM64C,
OR4C12, OR4C13, LOC440040, TMEM94, SLC25A51P1, PARD3, DUX4, OSTN, EYS, GMNC, SNAR-I, IL1RAP, CLDN16, MIR944, TPRG1-AS2, CLDN1, P3H2, TMEM207, TP63, TPRG1, NAALADL2-AS3, MIR4789, NAALADL2, SI, BCHE,
SERPINI2, SLITRK3, ZBBX, GOLIM4, SERPINI1, PDCD10, WDR49, MIR551B, EGFEM1P, MECOM, SHANK2-AS1, SHANK2, CDH18

Low copy number (1):
UGT2B28
